Organism: Homo sapiens
Source: DisGeNET, all sources
Class: Disease or Syndrome

Score below 0.1, mostly text-mined (9):
GJB1 PMP22 GJB2 GJB3 HSPB1 LAMA2 MPZ PRPS1 MFN2

Disease: Hereditary peripheral neuropathy
UMLS: C0392553
